abnormally oblique orientation of heart
Xenopus laevis, Xenbase phenotype annotations

Abnormal(ly) oblique orientation of heart (Temporary definition).

Identifier: XPO:0115357

Genes whose perturbation gives this phenotype (2):
- rspo2.L (R-spondin 2 L homeolog): morpholino injection PMID:38307837
- rspo2.S (R-spondin 2 S homeolog): morpholino injection PMID:38307837
